Organism: Homo sapiens
Source: miEAA, GO Annotations indirect mature

microRNAs (53):
- hsa-miR-106a-5p
- hsa-miR-106b-5p
- hsa-miR-124-3p
- hsa-miR-130b-3p
- hsa-miR-134-5p
- hsa-miR-143-3p
- hsa-miR-17-5p
- hsa-miR-183-3p
- hsa-miR-183-5p
- hsa-miR-186-5p
- hsa-miR-1910-5p
- hsa-miR-192-5p
- hsa-miR-20a-5p
- hsa-miR-20b-5p
- hsa-miR-2114-5p
- hsa-miR-215-5p
- hsa-miR-218-5p
- hsa-miR-221-5p
- hsa-miR-223-3p
- hsa-miR-25-3p
- hsa-miR-29a-3p
- hsa-miR-29b-3p
- hsa-miR-29c-3p
- hsa-miR-3529-3p
- hsa-miR-3609
- hsa-miR-3622b-5p
- hsa-miR-375-3p
- hsa-miR-3910
- hsa-miR-4292
- hsa-miR-4308
- hsa-miR-4452
- hsa-miR-4493
- hsa-miR-4521
- hsa-miR-455-3p
- hsa-miR-4697-3p
- hsa-miR-4720-5p
- hsa-miR-4796-3p
- hsa-miR-4799-3p
- hsa-miR-519d-3p
- hsa-miR-526b-3p
- hsa-miR-548ah-5p
- hsa-miR-548at-5p
- hsa-miR-548az-5p
- hsa-miR-548n
- hsa-miR-548t-5p
- hsa-miR-5588-5p
- hsa-miR-605-3p
- hsa-miR-6126
- hsa-miR-6791-5p
- hsa-miR-769-5p
- hsa-miR-8073
- hsa-miR-9-3p
- hsa-miR-93-5p

microRNA set: regulation of inward rectifier potassium channel activity (GO:1901979)
